Organism: Mus musculus
Source: Alliance of Genome Resources disease annotations
Evidence codes: IEA electronic annotation

Associated genes (1):
- Pycr1 (pyrroline-5-carboxylate reductase 1): implicated via orthology, IEA based on PYCR1 (Hsa)

Disease: autosomal recessive cutis laxa type IIIB
An autosomal recessive cutis laxa type III that has material basis in homozygous or compound heterozygous mutation in the PYCR1 gene on chromosome 17q25.
Identifier: DOID:0070138
Synonyms: ARCL3B; De Barsy syndrome B
Parent terms: is a autosomal recessive cutis laxa type III
